methylenetetrahydrofolate dehydrogenase (NADP+) activity
Gallus gallus, Gene Ontology annotations

Catalysis of the reaction: (6R)-5,10-methylene-5,6,7,8-tetrahydrofolate + NADP+ = (6R)-5,10-methenyltetrahydrofolate + NADPH.

Identifier: GO:0004488
Parent terms: is a oxidoreductase activity, acting on the CH-NH group of donors, NAD or NADP as acceptor
Aspect: molecular function
Evidence codes: IBA biological aspect of ancestor; IEA electronic annotation; ISS sequence or structural similarity

Genes annotated directly (4):
- MTHFD1 (methylenetetrahydrofolate dehydrogenase, cyclohydrolase and formyltetrahydrofolate synthetase 1): enables, IEA; IBA
- MTHFD1L (methylenetetrahydrofolate dehydrogenase (NADP+ dependent) 1 like): enables, IEA
- MTHFD2 (methylenetetrahydrofolate dehydrogenase (NADP+ dependent) 2, methenyltetrahydrofolate cyclohydrolase): enables, IEA; IBA; ISS
- MTHFD2L (methylenetetrahydrofolate dehydrogenase (NADP+ dependent) 2 like): enables, IEA; IBA
